20-aldehyde-leukotriene B4 20-monooxygenase activity (GO:0097259)
Homo sapiens, miEAA, GO Annotations indirect mature

microRNAs (17):
hsa-miR-1285-3p, hsa-miR-196a-3p, hsa-miR-3187-5p, hsa-miR-4252, hsa-miR-4793-3p, hsa-miR-508-5p, hsa-miR-5189-5p, hsa-miR-5694, hsa-miR-612, hsa-miR-6512-3p, hsa-miR-661, hsa-miR-6720-5p, hsa-miR-6849-3p, hsa-miR-6860, hsa-miR-766-3p, hsa-miR-7703, hsa-miR-939-3p
